complement component C1 complex (GO:0005602)
Mus musculus, miEAA, GO Annotations indirect mature

microRNAs (1):
mmu-miR-17-5p
